Organism: Rattus norvegicus
Source: Gene Ontology annotations
Aspect: biological process
Evidence codes: ISO sequence orthology

Genes annotated directly (1):
- Snca (synuclein alpha): acts upstream of or within, ISO

Further genes annotated to more specific terms (10):
- Bckdk (branched chain ketoacid dehydrogenase kinase)
- Pgk1 (phosphoglycerate kinase 1)
- Pdp1 (pyruvate dehydrogenase phosphatase catalytic subunit 1)
- Pdk1 (pyruvate dehydrogenase kinase 1)
- Pdk3 (pyruvate dehydrogenase kinase 3)
- Tpk1 (thiamin pyrophosphokinase 1)
- Pdpr (pyruvate dehydrogenase phosphatase regulatory subunit)
- Pdk4 (pyruvate dehydrogenase kinase 4)
- Pdk2 (pyruvate dehydrogenase kinase 2)
- Sirt4 (sirtuin 4)

GO term: regulation of acyl-CoA biosynthetic process
Any process that modulates the frequency, rate or extent of the chemical reactions and pathways resulting in the formation of acyl-CoA.
Identifier: GO:0050812
Synonyms: regulation of acyl-CoA anabolism; regulation of acyl-CoA biosynthesis; regulation of acyl-CoA formation; regulation of acyl-CoA synthesis
Parent terms: is a regulation of biosynthetic process; is a regulation of fatty acid metabolic process; is a regulation of nucleobase-containing compound metabolic process; is a regulation of sulfur metabolic process; is a regulation of phosphorus metabolic process
Regulates: regulates acyl-CoA biosynthetic process
Child terms with annotated genes: regulation of pyruvate decarboxylation to acetyl-CoA (10); positive regulation of acetyl-CoA biosynthesis (2); negative regulation of acetyl-CoA biosynthesis (2)
